Organism: Drosophila melanogaster
Source: Alliance of Genome Resources curated wild-type expression

Genes expressed here (1):
- VGlut (Vesicular glutamate transporter): (third instar larval stage, in situ reporter) PMID:34737284

Further genes annotated to more specific terms (32):
- Vsx1 (Visual system homeobox 1)
- Pdf (Pigment-dispersing factor)
- fd59A (forkhead domain 59A)
- futsch (futsch)
- zfh1 (Zn finger homeodomain 1)
- Dh44-R1 (Diuretic hormone 44 receptor 1)
- tup (tailup)
- HLH3B (Helix loop helix protein 3B)
- sd (scalloped)
- pdm2 (POU domain protein 2)
- CCHa1-R (CCHamide-1 receptor)
- nub (nubbin)
- GlcAT-P (Glucuronyltransferase P)
- per (period)
- elav (embryonic lethal abnormal vision)
- l(1)sc (lethal of scute)
- sim (single-minded)
- GluRIA (Glutamate receptor IA)
- vg (vestigial)
- Vmat (Vesicular monoamine transporter)
- fkh (fork head)
- cas (castor)
- 5-HT1A (5-hydroxytryptamine (serotonin) receptor 1A)
- dmrt99B (doublesex-Mab related 99B)
- SNF4Agamma (SNF4/AMP-activated protein kinase gamma subunit)
- Dh31-R (Diuretic hormone 31 Receptor)
- Tbh (Tyramine beta hydroxylase)
- zld (zelda)
- sNPF-R (short neuropeptide F receptor)
- lov (jim lovell)
- exex (extra-extra)
- SoxN (SoxNeuro)

Structure: larval glutamatergic neuron
Any glutamatergic neuron of the larva.
Identifier: FBbt:00058218
Parent terms: is a larval neuron; is a glutamatergic neuron
Child terms with annotated genes: larval Pdf neuron of abdominal neuromere (1); larval H-cell sib (15); larval VUM motor neuron (21); period-positive median segmental interneuron (1)
